Organism: Rattus norvegicus
Source: miEAA, GO Annotations indirect mature

microRNAs (8):
- rno-let-7d-3p
- rno-miR-181b-5p
- rno-miR-23a-3p
- rno-miR-23b-3p
- rno-miR-290
- rno-miR-324-5p
- rno-miR-328a-3p
- rno-miR-382-5p

microRNA set: cell division site (GO:0032153)
